Organism: Homo sapiens
Source: DGIdb

Targets (9):
- KRT18 (keratin 18): NCI
- PTGS1 (prostaglandin-endoperoxide synthase 1): NCI
- ENOSF1 (enolase superfamily member 1): NCI
- IL18 (interleukin 18): NCI
- ABCC4 (ATP binding cassette subfamily C member 4 (PEL blood group)): NCI
- GZMA (granzyme A): NCI
- CD4 (CD4 molecule): NCI
- LDLR (low density lipoprotein receptor): NCI
- PRL (prolactin): NCI

Compound: ANTIVIRAL AGENT
